Organism: Homo sapiens
Source: Enrichr library Rummagene signatures
Set type: gene sets mined from supplementary tables of open-access papers
Resource: https://rummagene.com/

Labelled up (628):
AAK1, ABCC8, ABHD15, ABHD17C, ABHD5, ACOT4, ACSL6, ACSM4, ADAM22, ADAMTS17, ADAMTS19, ADAMTS5, ADAMTSL3, ADAP2, ADCK2, ADCY1, ADCY2, ADCY5, ADCY9, ADGRG4, ADGRL4, ADRA2B, AFF3, AK7, AKAIN1,
ALDH1A3, AMOTL1, ANGPTL6, ANK1, ANKRD13B, ANKS1B, ANO1, ANTXR2, AP3B2, APBA1, ARFGEF3, ARG2, ARHGAP20, ARHGAP33, ARHGAP44, ARHGDIG, ARHGEF26, ARRB2, ASAP1, ASIC2, ASXL3, ATP12A, ATP2B1, ATRNL1, BARX2,
BBOF1, BCL2, BCL2L11, BICDL1, BMAL2, BMP2, BMP2K, BMP6, BMPER, BRINP2, BTG3, C1QL2, C2CD3, CA13, CA2, CACNA1B, CACNA1C, CACNA1E, CALB1, CAMK2B, CAMK2N2, CARMIL2, CBFB, CBLN2, CC2D1A,
CCDC175, CCDC74A, CCDC74B, CCDC85A, CCND3, CCNE1, CCNF, CCNO, CD14, CD160, CD74, CD83, CDAN1, CDC20B, CDCP1, CDH4, CDK19, CDK5R1, CDKN1C, CEBPA, CENPP, CEP76, CERS1, CFAP210, CFAP58,
CFAP77, CGAS, CHRNA3, CHRNA4, CHRNB2, CHST2, CHST8, CIBAR1, CITED1, CLDN9, CLMN, CMPK2, CNKSR2, CNNM3, COBLL1, COL15A1, COLEC12, CORO2B, CPEB3, CPNE5, CRAMP1, CRLF1, CRTAC1, CTNND2, CUX2,
CYP46A1, DBX2, DCK, DCLRE1C, DDAH1, DGCR6, DGCR6L, DGKH, DGKI, DKK2, DLGAP1, DLL4, DNAJB9, DNAJC6, DNMBP, DOCK8, DONSON, DRD5, DSCAML1, DUSP7, DYRK2, EBF2, EBF3, EBF4, EDARADD,
EFNA2, EFNA5, EGFR, ELOVL3, EML5, EML6, EMX1, EPAS1, EPB41L4A, EPB41L4B, EPHA4, EPHA6, EPHA7, EPOP, ERBB4, ESPN, ESRP2, ESYT2, ETV4, EVA1C, EYA2, FAM124A, FAM184A, FAM221A, FAM222A,
FAM50B, FANCA, FAXC, FBXL7, FBXO45, FBXO6, FGD6, FGF3, FGF4, FGF5, FGF9, FGFR3, FLRT1, FLT1, FLT4, FMNL3, FNDC5, FNIP2, FOS, FOSB, FOXA3, FOXK1, FOXO1, FZD1, FZD10,
FZD5, FZD8, GAB1, GAB2, GAB4, GABBR2, GABRD, GABRG3, GAD2, GALR1, GAS1, GBX1, GCH1, GCOM1, GDF7, GFI1, GFOD1, GFRA3, GLUD1, GLUD2, GMFG, GNA15, GNAL, GNAO1, GPC3,
GPR26, GPR3, GPR4, GRAMD1C, GRHL1, GRIK3, GRIN3A, GRK2, GRK4, GRM8, GSC, GSC2, GSG1L, H2AC12, HAUS2, HCN4, HDAC9, HECA, HEY1, HHIP, HOXA10, HOXA13, HOXA4, HRK, HS3ST4,
HS6ST3, HSPA4L, HUNK, ICOSLG, IGDCC3, IGFBP4, IGFBPL1, IL22RA1, INSYN1, INSYN2A, IQCH, IRX4, ITGA1, ITGA11, ITGA9, ITPKA, ITPR3, ITPRID2, JAG2, JMY, JPH1, KCNAB1, KCNC1, KCNC4, KCNG3,
KCNH1, KCNH8, KCNK1, KCNK10, KCNK13, KCNK2, KCNK5, KCNMB3, KCNQ2, KCNQ3, KCNS1, KCTD12, KCTD19, KCTD8, KDM7A, KHDRBS3, KIF13B, KIF21B, KLF2, KLHL11, KLHL21, KLHL42, KRT33A, LAMP3, LEF1,
LGR5, LHFPL3, LHX2, LHX3, LHX8, LMO2, LONRF2, LRP2, LRRC36, LRRC45, LRRC56, LRRC57, LRRC63, LRRC75A, LSM11, MAFF, MAL2, MAN1C1, MAP3K5, MAP6, MAP6D1, MAP7, MAPK8IP2, MARK1, MAST2,
MAST4, MATCAP2, MBOAT1, MCIDAS, MCUB, MED12L, MESP1, MFHAS1, MINDY2, MMP15, MNS1, MPP2, MPPED1, MSI1, MSX2, MTMR10, MTURN, MTUS2, MYB, MYCT1, MYO1E, MYO5C, MYO6, MYZAP, NATD1,
NAV2, NECAB1, NECAB2, NELL1, NEURL1B, NFATC3, NFE2L3, NFKBIB, NGEF, NGFR, NHERF1, NIPA1, NKAIN2, NKX1-1, NOS1, NOS1AP, NOTUM, NPAS3, NPR3, NR4A2, NR4A3, NRIP3, NSD3, NT5E, NTRK2,
NTSR1, NUSAP1, NUTM2A, NUTM2B, NUTM2D, NUTM2E, NUTM2F, NUTM2G, OGFRL1, OLFM1, ONECUT1, ONECUT2, OSBP2, OSR2, OSTF1, OTUD1, OVOL2, P2RX2, P2RY1, PAPPA2, PARD6B, PARM1, PCDH1, PCDH11X, PCDH11Y,
PCNT, PDE10A, PDE1C, PDLIM3, PDX1, PDZRN3, PEG10, PELI1, PELI2, PGBD5, PGM5, PHF21B, PHF7, PHLPP1, PINLYP, PITPNC1, PITPNM1, PITPNM2, PITX3, PLCL2, PLEKHA7, PLEKHA8, PLEKHA8P1, PLPPR3, PLXNA3,
PLXNC1, PLXND1, PNPLA5, POLE, POLH, POLR2M, POU4F3, PPM1L, PPP1R12B, PPP1R13B, PPP1R1B, PRDM12, PREX2, PRKAR2B, PRKCE, PRRG4, PRTG, PTF1A, PTP4A3, PTPN22, PTPN7, PTPRN2, PTX3, PYGO1, QRICH2,
RAB11FIP3, RAB15, RAB3IP, RAC3, RAPH1, RASEF, RASGRP1, RASL10A, RASL11A, RBM38, RBP4, RCOR2, REEP1, RGCC, RHBDL3, RHEBL1, RHOBTB2, RHOU, RIMKLA, RIMS4, RIPPLY3, RNF144B, RNF148, RNF19B, ROR2,
RORB, RPP25, RPS6KA5, RRAGD, RRM2, RTBDN, RTL5, RTN4R, RTN4RL1, RYR2, SACK1A, SAMD5, SAMHD1, SBK1, SCN11A, SCN1B, SCRT1, SERHL, SERHL2, SERINC5, SEZ6, SFT2D2, SGCG, SGK1, SGSM1,
SH3GL1, SH3GL2, SHISA3, SHISA6, SHISA7, SHISAL2B, SHROOM1, SIRT2, SIX2, SKAP1, SKI, SKIDA1, SKOR2, SKP2, SLC16A10, SLC16A7, SLC18A3, SLC22A15, SLC22A23, SLC24A4, SLC25A25, SLC27A4, SLC27A6, SLC30A3, SLC32A1,
SLC35G1, SLC37A2, SLC47A1, SLC47A2, SLC5A8, SLC9A2, SMC1B, SMCHD1, SMIM13, SMOC1, SOBP, SOCS7, SORCS1, SORT1, SOWAHA, SOX18, SP4, SPAG9, SPEN, SPHK1, SPRY4, SRGAP1, SRL, SRSF12, SS18L1,
ST7, STAR, STK24, STK31, STK4, STMND1, STOX1, STXBP5L, SYK, SYNJ1, SYT10, SYT2, SYT5, SYT9, TACC1, TACC2, TAF4, TAL1, TBC1D2B, TBC1D8, TCEANC2, TENT5A, TGFA, TIAM1, TIGD3,
TLE2, TM6SF1, TMEM132E, TMEM150C, TMEM17, TMEM201, TMEM204, TMEM40, TOX, TP73, TPRN, TRIM7, TSPAN33, TTC9, TTC9B, TTPA, TUBG1, TUBG2, UBE2QL1, UGT8, ULK2, UNC5B, UNCX, USP31, USP49,
VIPR1, VIPR2, VSTM2A, VWA5B2, VWC2, VWDE, WDFY2, WDR90, WDR93, WDTC1, WNK4, WNT2, WNT4, WNT9A, WRAP73, WT1, ZBTB42, ZBTB8B, ZC3H12C, ZDHHC22, ZDHHC23, ZFPM2, ZFYVE28, ZMYND10, ZNF704,
ZNF804A, ZNF878, ZNRF2

Set: PMC6594773-aaw4640 Table S1.xlsx-wt Up list-Gene ID
Study: PMC6594773
